Lung_Hou10_5
Homo sapiens, GeneSigDB

Table S3. A subset of the list of probe sets in the Tumor Signature  5 out of 187  able to distinguish non-cancerous tissues from malignant NSCLC with an accuracy of 98%  using Prediction Analysis of Microarrays; the Tumor Signature (SHORT)

Tissue: Lung
Study organism: Human
Platform: affy_U133Plus2
Source paper: PMID 20421987, TableS31

Genes (6):
- AGER (advanced glycosylation end-product specific receptor)
- CA4 (carbonic anhydrase 4)
- FAM107A (family with sequence similarity 107 member A)
- genes
- GKN2 (gastrokine 2)
- TOP2A (DNA topoisomerase II alpha)
